Organism: Mus musculus
Source: miEAA, miRWalk GO mature

microRNAs (5):
- mmu-miR-125b-5p
- mmu-miR-298-5p
- mmu-miR-351-5p
- mmu-miR-466l-3p
- mmu-mir-483

microRNA set: GO0002740 negative regulation of cytokine secretion involved in immune response
